microRNA set: STRADA
Species: Homo sapiens
Database: miEAA, NPInter mature

microRNAs (26):
- hsa-miR-151a-3p
- hsa-miR-3175
- hsa-miR-151b
- hsa-miR-520g-3p
- hsa-miR-506-3p
- hsa-miR-494-3p
- hsa-miR-329-3p
- hsa-miR-146a-3p
- hsa-miR-520h
- hsa-miR-149-3p
- hsa-miR-621
- hsa-miR-362-5p
- hsa-miR-3190-5p
- hsa-miR-328-3p
- hsa-miR-221-3p
- hsa-miR-432-3p
- hsa-miR-4282
- hsa-miR-342-3p
- hsa-miR-549a-3p
- hsa-miR-593-3p
- hsa-miR-148b-3p
- hsa-miR-503-5p
- hsa-miR-590-3p
- hsa-miR-124-3p
- hsa-miR-4273
- hsa-miR-31-3p
